Disease: autosomal dominant intellectual developmental disorder
Species: Rattus norvegicus
Database: Rat Genome Database disease ontology annotations
Description: A intellectual disability characterized by an autosomal dominant inheritance pattern.
Identifier: DOID:0060307
Synonyms: autosomal dominant intellectual disability; autosomal dominant mental retardation; autosomal dominant non-syndromic intellectual disability; autosomal dominant non-syndromic mental retardation
Parent terms: is a autosomal dominant disease; is a intellectual disability
Child terms with annotated genes: Koolen de Vries syndrome (1); Bryant-Li-Bhoj neurodevelopmental syndrome (2); developmental delay, dysmorphic facies, and brain anomalies (1); autosomal dominant intellectual developmental disorder 57 (2); autosomal dominant intellectual developmental disorder 58 (1); autosomal dominant intellectual developmental disorder 59 (1); autosomal dominant intellectual developmental disorder 61 (3); autosomal dominant intellectual developmental disorder 62 (1); autosomal dominant intellectual developmental disorder 63 with macrocephaly (1); autosomal dominant intellectual developmental disorder 64 (1); autosomal dominant intellectual developmental disorder 65 (2); autosomal dominant intellectual developmental disorder 66 (1); autosomal dominant intellectual developmental disorder 67 (1); autosomal dominant intellectual developmental disorder 68 (1); autosomal dominant intellectual developmental disorder 69 (1); autosomal dominant intellectual developmental disorder 70 (1); autosomal dominant intellectual developmental disorder 71 with behavioral abnormalities (1); autosomal dominant intellectual developmental disorder 72 (1); autosomal dominant intellectual developmental disorder 73 (2); autosomal dominant intellectual developmental disorder 74 (1); autosomal dominant intellectual developmental disorder 75 (1); autosomal dominant intellectual developmental disorder type FRA12A (1); autosomal dominant intellectual developmental disorder 60 with seizures (2); intellectual developmental disorder with dysmorphic facies and behavioral abnormalities (1); neurodevelopmental disorder with or without autism or seizures (2); ReNU syndrome (1); neurodevelopmental disorder with speech delay, movement abnormalities, and seizures (1); intellectual developmental disorder with seizures and dysmorphic facies (1); autosomal dominant intellectual developmental disorder 1 (7); autosomal dominant intellectual developmental disorder 2 (1); autosomal dominant intellectual developmental disorder 3 (1); autosomal dominant intellectual developmental disorder 4 (1); autosomal dominant intellectual developmental disorder 5 (1); autosomal dominant intellectual developmental disorder 6 (1); autosomal dominant intellectual developmental disorder 7 (1); autosomal dominant neurodevelopmental disorder with or without hyperkinetic movements and seizures (1); NESCAV syndrome (2); autosomal dominant intellectual developmental disorder 10 (1); autosomal dominant intellectual developmental disorder 11 (1); Schuurs-Hoeijmakers syndrome (1); GAND syndrome (1); autosomal dominant intellectual developmental disorder 19 (1); neurodevelopmental disorder with hypotonia, stereotypic hand movements, and impaired language (2); autosomal dominant intellectual developmental disorder 21 (1); autosomal dominant intellectual developmental disorder 22 (1); autosomal dominant intellectual developmental disorder 23 (2); Vulto-van Silfout-de Vries syndrome (1); Xia-Gibbs syndrome (1); autosomal dominant intellectual developmental disorder 26 (4); Coffin-Siris syndrome 9 (1); Helsmoortel-Van Der Aa syndrome (1); autosomal dominant intellectual developmental disorder 29 (2); autosomal dominant intellectual developmental disorder 30 (2); autosomal dominant intellectual developmental disorder 31 (1); Arboleda-Tham syndrome (3); autosomal dominant intellectual developmental disorder 33 (1); autosomal dominant intellectual developmental disorder 34 (1); autosomal dominant intellectual developmental disorder 35 (1); autosomal dominant intellectual developmental disorder 36 (1); White-Sutton syndrome (3)
Evidence codes: ISO sequence orthology; ISS sequence or structural similarity

Genes annotated directly (16):
- Auts2 (activator of transcription and developmental regulator AUTS2): ISS from MouseDO
- Brsk2 (BR serine/threonine kinase 2): ISO from ClinVar PMID:25741868
- Cltc (clathrin heavy chain): ISO from ClinVar PMID:25741868
- Csnk2b (casein kinase 2 beta): ISO from ClinVar PMID:25741868
- Deaf1 (DEAF1 transcription factor): ISO from ClinVar PMID:25741868
- Gnb1 (G protein subunit beta 1): ISO from ClinVar PMID:25741868
- Grin2b (glutamate ionotropic receptor NMDA type subunit 2B): ISO from ClinVar PMID:25741868
- Jarid2 (jumonji and AT-rich interaction domain containing 2): ISO from ClinVar PMID:25741868
- Kcnq5 (potassium voltage-gated channel subfamily Q member 5): ISO from ClinVar PMID:25741868
- Ldb1 (LIM domain binding 1): ISO from ClinVar PMID:25741868
- Mbd5 (methyl-CpG binding domain protein 5): ISS from MouseDO
- Polg (DNA polymerase gamma, catalytic subunit): ISO from ClinVar PMID:14745080
- Scn2a (sodium voltage-gated channel alpha subunit 2): ISO from ClinVar PMID:25741868
- Trpm3 (transient receptor potential cation channel, subfamily M, member 3): ISO from ClinVar PMID:25741868
- Zbtb18 (zinc finger and BTB domain containing 18): ISS from MouseDO
- Zfp292 (zinc finger protein 292): ISO from ClinVar PMID:25741868

Genes annotated directly: ISO from ClinVar (5):
Naa10 Kat6b Smarca2 Cic Prickle2

Further genes annotated to more specific terms (146):
- Adnp (activity-dependent neuroprotector homeobox)
- Ahdc1 (AT hook, DNA binding motif, containing 1)
- Ap2m1 (adaptor related protein complex 2 subunit mu 1)
- Arid1a (AT-rich interaction domain 1A)
- Arid1b (AT-rich interaction domain 1B)
- Arid2 (AT-rich interaction domain 2)
- Arsl (arylsulfatase L)
- Ash1l (ASH1 like histone lysine methyltransferase)
- Atp2b1 (ATPase plasma membrane Ca2+ transporting 1)
- Atxn7l3 (ataxin 7-like 3)
- Bicra (BRD4 interacting chromatin remodeling complex associated protein)
- Bptf (bromodomain PHD finger transcription factor)
- Brd4 (bromodomain containing 4)
- Cacna1a (calcium voltage-gated channel subunit alpha1 A)
- Cacna1c (calcium voltage-gated channel subunit alpha1 C)
- Cacng2 (calcium voltage-gated channel auxiliary subunit gamma 2)
- Camk2a (calcium/calmodulin-dependent protein kinase II alpha)
- Camk2b (calcium/calmodulin-dependent protein kinase II beta)
- Camk2g (calcium/calmodulin-dependent protein kinase II gamma)
- Cdh15 (cadherin 15)
- Cert1 (ceramide transporter 1)
- Champ1 (chromosome alignment maintaining phosphoprotein 1)
- Chd1 (chromodomain helicase DNA binding protein 1)
- Chd2 (chromodomain helicase DNA binding protein 2)
- Chd3 (chromodomain helicase DNA binding protein 3)
- Chd4 (chromodomain helicase DNA binding protein 4)
- Cog6 (component of oligomeric golgi complex 6)
- Col5a1 (collagen type V alpha 1 chain)
- Ctcf (CCCTC-binding factor)
- Ctnnb1 (catenin beta 1)
- Cul3 (cullin 3)
- Ddx17 (DEAD-box helicase 17)
- Dhx30 (DExH-box helicase 30)
- Dhx9 (DExH-box helicase 9)
- Dip2b (Dip2 acetate--CoA ligase B)
- Dlg4 (discs large MAGUK scaffold protein 4)
- Dock8 (dedicator of cytokinesis 8)
- Dpf2 (double PHD fingers 2)
- Dpp6 (dipeptidyl peptidase like 6)
- Dyrk1a (dual specificity tyrosine phosphorylation regulated kinase 1A)
- Dzip1 (DAZ interacting zinc finger protein 1)
- Eef1a2 (eukaryotic translation elongation factor 1 alpha 2)
- Epb41l1 (erythrocyte membrane protein band 4.1-like 1)
- Fam13a (family with sequence similarity 13, member A)
- Fbxo11 (F-box protein 11)
- Fbxw7 (F-box and WD repeat domain containing 7)
- Frmd5 (FERM domain containing 5)
- Gatad2b (GATA zinc finger domain containing 2B)
- Gigyf1 (GRB10 interacting GYF protein 1)
- Gli2 (GLI family zinc finger 2)
- Gli3 (GLI family zinc finger 3)
- Gria1 (glutamate ionotropic receptor AMPA type subunit 1)
- Grin1 (glutamate ionotropic receptor NMDA type subunit 1)
- H3f3a (H3.3 histone A)
- H3f3b (H3.3 histone B)
- Hivep2 (HIVEP zinc finger 2)
- Hnrnpc (heterogeneous nuclear ribonucleoprotein C)
- Ints1 (integrator complex subunit 1)
- Ints6 (integrator complex subunit 6)
- Kansl1 (KAT8 regulatory NSL complex subunit 1)
- Kat6a (lysine acetyltransferase 6A)
- Kcnk3 (potassium two pore domain channel subfamily K member 3)
- Kdm2b (lysine demethylase 2B)
- Kdm4b (lysine demethylase 4B)
- Kdm8 (lysine demethylase 8)
- Kif1a (kinesin family member 1A)
- Kirrel3 (kirre like nephrin family adhesion molecule 3)
- Klhl20 (kelch-like family member 20)
- Kmt2b (lysine methyltransferase 2B)
- Kmt2d (lysine methyltransferase 2D)
- Kmt2e (lysine methyltransferase 2E)
- Kmt5b (lysine methyltransferase 5B)
- Lman2l (lectin, mannose-binding 2-like)
- Lrrc7 (leucine rich repeat containing 7)
- Mark2 (microtubule affinity regulating kinase 2)
- Med13 (mediator complex subunit 13)
- Mef2c (myocyte enhancer factor 2C)
- Mycbp2 (MYC binding protein 2)
- Myt1l (myelin transcription factor 1-like)
- Naa15 (N(alpha)-acetyltransferase 15, NatA auxiliary subunit)
- Ndufa13 (NADH:ubiquinone oxidoreductase subunit A13)
- Nfe2l2 (NFE2 like bZIP transcription factor 2)
- Nus1 (NUS1 dehydrodolichyl diphosphate synthase subunit)
- Ocrl (OCRL, inositol polyphosphate-5-phosphatase)
- Osm (oncostatin M)
- Pacs1 (phosphofurin acidic cluster sorting protein 1)
- Pip5k1a (phosphatidylinositol-4-phosphate 5-kinase, type 1, alpha)
- Pip5k1c (phosphatidylinositol-4-phosphate 5-kinase type 1 gamma)
- Plin4 (perilipin 4)
- Pogz (pogo transposable element derived with ZNF domain)
- Polr1a (RNA polymerase I subunit A)
- Ppp2ca (protein phosphatase 2 catalytic subunit alpha)
- Ppp2r1a (protein phosphatase 2 scaffold subunit A alpha)
- Ppp2r5c (protein phosphatase 2, regulatory subunit B', gamma)
- Ppp2r5d (protein phosphatase 2, regulatory subunit B', delta)
- Psmc3 (proteasome 26S subunit, ATPase 3)
- Psmc5 (proteasome 26S subunit, ATPase 5)
- Pum1 (pumilio RNA-binding family member 1)
- Pura (purine rich element binding protein A)
- Qars1 (glutaminyl-tRNA synthetase 1)
- Rab11b (RAB11B, member RAS oncogene family)
- Rac1 (Rac family small GTPase 1)
- Rarb (retinoic acid receptor, beta)
- Rfx7 (regulatory factor X, 7)
- Rnf2 (ring finger protein 2)
- Rnu4-2 (RNA, U4 small nuclear 2)
- Rnu5b1 (RNA, U5B small nuclear 1)
- Ryr1 (ryanodine receptor 1)
- Scaf4 (SR-related CTD-associated factor 4)
- Set (Set nuclear proto-oncogene)
- Setbp1 (SET binding protein 1)
- Setd1a (SET domain containing 1A, histone lysine methyltransferase)
- Setd2 (SET domain containing 2, histone lysine methyltransferase)
- Setd5 (SET domain containing 5)
- Smarca4 (SWI/SNF related BAF chromatin remodeling complex subunit ATPase 4)
- Smarcb1 (SWI/SNF related BAF chromatin remodeling complex subunit B1)
- Smarcc2 (SWI/SNF related BAF chromatin remodeling complex subunit C2)
- Smarcd1 (SWI/SNF related BAF chromatin remodeling complex subunit D1)
- Smarce1 (SWI/SNF related BAF chromatin remodeling complex subunit E1)
- Sox11 (SRY-box transcription factor 11)
- Sox4 (SRY-box transcription factor 4)
- Src (SRC proto-oncogene, non-receptor tyrosine kinase)
- Srrm2 (serine/arginine repetitive matrix 2)
- Srsf1 (serine and arginine rich splicing factor 1)
- Stag1 (STAG1 cohesin complex component)
- Supt16h (SPT16 homolog, facilitates chromatin remodeling subunit)
- Syngap1 (synaptic Ras GTPase activating protein 1)
- Taf4 (TATA-box binding protein associated factor 4)
- Tanc2 (tetratricopeptide repeat, ankyrin repeat and coiled-coil containing 2)
- Taok1 (TAO kinase 1)
- Tbl1xr1 (TBL1X/Y related 1)
- Tlk2 (tousled-like kinase 2)
- Tnpo2 (transportin 2)
- Tor1a (torsin family 1, member A)
- Tra2b (transformer 2 beta)
- Trio (trio Rho guanine nucleotide exchange factor)
- Trip12 (thyroid hormone receptor interactor 12)
- U2af2 (U2 small nuclear RNA auxiliary factor 2)
- Ubr5 (ubiquitin protein ligase E3 component n-recognin 5)
- Unc13a (unc-13 homolog A)
- Wdfy3 (WD repeat and FYVE domain containing 3)
- Wdr1 (WD repeat domain 1)
- Ywhaz (tyrosine 3-monooxygenase/tryptophan 5-monooxygenase activation protein, zeta)
- Yy1 (YY1 transcription factor)
- Zbtb7a (zinc finger and BTB domain containing 7A)
- Zmynd11 (zinc finger, MYND-type containing 11)
